GO term: DNA recombinase disassembly
Species: Saccharomyces cerevisiae S288C
Database: Gene Ontology annotations
Description: The disaggregation of a DNA recombinase complex into its constituent strand exchange proteins (recombinases).
Identifier: GO:1990986
Parent terms: is a protein-DNA complex disassembly
Aspect: biological process
Evidence codes: IDA direct assay; IMP mutant phenotype

Genes annotated directly (1):
- SRS2 (DNA helicase SRS2): involved in, IDA PMID:12748644; IDA PMID:12748645; IMP (part of meiosis I) PMID:23770697
